# immune response-inhibiting signal transduction

Organism: Macaca mulatta
Source: Gene Ontology annotations
Aspect: biological process
Evidence codes: IEA electronic annotation

The cascade of processes by which a signal interacts with a receptor, causing a change in the level or activity of a second messenger or other downstream target, and ultimately leading to inhibition of an immune response.

Genes annotated directly (1):
- CD33 (CD33 molecule): involved in, IEA

Further genes annotated to more specific terms (25):
- A0A5F7ZC60
- A0A5F7ZC84
- CLEC12B (C-type lectin domain family 12 member B)
- FCAR (Fc alpha receptor)
- GP6 (glycoprotein VI platelet)
- KIR2DL4 (killer cell immunoglobulin like receptor, two Ig domains and long cytoplasmic tail 4)
- KIR3DL0 (killer immunoglobulin-like receptor KIR3DL0)
- KIR3DL12 (killer-cell Ig-like receptor KIR3DL12)
- KIR3DL2 (killer cell immunoglobulin-like receptor, three domains, long cytoplasmic tail, 2)
- KIR3DL21 (killer cell immunoglobulin-like receptor, three domains, long cytoplasmic tail, 21)
- KLRC1 (killer cell lectin like receptor C1)
- LILRA1 (leukocyte immunoglobulin-like receptor, subfamily A (with TM domain), member 1)
- LILRA2 (leukocyte immunoglobulin-like receptor, subfamily A (with TM domain), member 2)
- LILRA3 (leukocyte immunoglobulin like receptor A3)
- LILRA5 (leukocyte immunoglobulin like receptor A5)
- LILRAB (leukocyte immunoglobulin-like receptor, subfamily A, member b)
- LILRB1 (leukocyte immunoglobulin like receptor B1)
- LILRB3 (leukocyte immunoglobulin like receptor B3)
- LOC100424418 (leukocyte immunoglobulin-like receptor subfamily A member 6)
- LOC100429193
- LOC692338 (leukocyte immunoglobulin-like receptor, subfamily A (with TM domain), member 6)
- LOC695256 (leukocyte immunoglobulin-like receptor subfamily B member 5)
- LOC695533 (leukocyte-associated immunoglobulin-like receptor 1)
- LOC696069 (leukocyte-associated immunoglobulin-like receptor 1)
- NCR1 (natural cytotoxicity triggering receptor 1)

Identifier: GO:0002765
Parent terms: is a immune response-regulating signaling pathway
Child terms with annotated genes: immune response-inhibiting cell surface receptor signaling pathway (25)
